# acetylornithine deacetylase activity

Organism: Dictyostelium discoideum
Source: Gene Ontology annotations
Aspect: molecular function
Evidence codes: IBA biological aspect of ancestor; IEA electronic annotation

Catalysis of the reaction: N2-acetyl-L-ornithine + H2O = acetate + L-ornithine.

Genes annotated directly (1):
- argE (acetylornithine deacetylase): enables, IEA; IBA

Identifier: GO:0008777
Parent terms: is a hydrolase activity, acting on carbon-nitrogen (but not peptide) bonds, in linear amides; is a deacetylase activity
